Organism: Caenorhabditis elegans
Source: WormEnrichr library Coexpression Predicted GO Biological Process 2018
Set type: genes predicted for the term from their co-expression with genes already linked to it

Genes (151):
kin-29, acox-1.6, exc-5, R09F10.1, ace-2, mnr-1, tmem-135, F54D1.6, acox-1.4, lfe-2, gcp-2.1, vha-20, haf-4, unc-52, C14H10.3, AC3.5, nep-2, cpna-1, R07E3.1, vha-5, kcc-2, gon-1, abt-4, catp-5, deb-1,
unc-82, C18B2.5, C05C8.7, eff-1, egl-8, dhcr-24, blmp-1, snf-3, sdha-1, asb-2, bcat-1, sma-5, inx-16, bas-1, strt-10, gpa-17, mans-2, slc-36.2, gtl-1, ctsa-3.1, gly-5, nhr-8, pat-2, tax-6, ptr-1,
trak-1, dlk-1, hyl-2, ZC434.9, fbl-1, nekl-3, pcp-4, vab-19, adt-2, Y7A5A.1, dhp-1, mrp-1, vglu-2, haf-9, nhx-8, ctsa-2, B0303.11, soc-2, rig-6, mlk-1, gsnl-1, nkb-3, tdo-2, pde-6, ncr-1,
act-5, kcc-1, dhs-28, T16G12.1, F35H10.10, unc-83, Y16B4A.2, twk-8, pcp-3, bre-1, saeg-1, sma-10, cpz-2, catp-7, bar-1, pcp-2, gta-1, mxl-3, unc-53, pept-3, fozi-1, gba-1, dpy-31, fut-8, vha-6,
smp-2, fshr-1, Y38F2AR.12, unc-43, Y47G6A.5, T04B8.5, mbl-1, camt-1, itr-1, pcp-1, haly-1, pat-12, lin-18, pept-1, atgp-1, got-1.2, C26B9.5, kin-2, nhl-1, egl-15, Y32F6B.1, exc-7, zipt-2.1, zipt-13, C38H2.2,
ctl-2, ceh-18, Y32F6A.4, K02G10.5, vha-16, bli-3, eps-8, kgb-1, nhx-2, klf-1, apm-1, pah-1, mca-2, lev-11, apy-1, alp-1, ZC190.4, egl-44, F56F10.1, csq-1, mlt-7, pgp-3, acy-3, gas-1, daf-12,
mlc-1

Gene set: sodium ion import across plasma membrane (GO:0098719)
